GO term: mitochondrial fatty acid beta-oxidation multienzyme complex
Species: Bos taurus
Database: Gene Ontology annotations
Description: A multienzyme complex possessing three activities in two subunits (alpha and beta) that catalyzes three steps of the fatty acid beta-oxidation cycle within the mitochondrial matrix. The alpha subunit comprises the enoyl-CoA hydratase (ECH) and 3-hydroxyacyl-CoA dehydrogenase (HACD) activities, and the beta subunit contains the acetyl-CoA C-acyltransferase (KACT)/thiolase activity.
Identifier: GO:0016507
Parent terms: is a fatty acid beta-oxidation multienzyme complex; is a mitochondrial protein-containing complex; part of mitochondrial matrix
Aspect: cellular component
Evidence codes: IBA biological aspect of ancestor; IEA electronic annotation

Genes annotated directly (2):
- HADHB (hydroxyacyl-CoA dehydrogenase trifunctional multienzyme complex subunit beta): part of, IBA
- HADHA (hydroxyacyl-CoA dehydrogenase trifunctional multienzyme complex subunit alpha): part of, IEA
